ribosomal protein import into nucleus
Macaca mulatta, Gene Ontology annotations

The directed movement of a ribosomal protein from the cytoplasm into the nucleus, across the nuclear membrane. At least some ribosomal proteins, including rpl12, uses the importin 11 pathway as a major route into the nucleus.

Identifier: GO:0006610
Synonyms: ribosomal protein import into cell nucleus; ribosomal protein transport from cytoplasm to nucleus; ribosomal protein-nucleus import
Parent terms: is a protein import into nucleus
Aspect: biological process
Evidence codes: IEA electronic annotation

Genes annotated directly (2):
- KPNB1 (karyopherin subunit beta 1): involved in, IEA
- IPO5 (importin 5): involved in, IEA
